Isolated osteopoikilosis
Homo sapiens, Orphanet rare diseases and associated genes

A rare primary bone dysplasia characterized by multiple, small, round to ovoid osteosclerotic foci with a predilection for the epiphyses and metaphyses of long tubular bones as well as the pelvis, scapula, carpal, and tarsal bones. The condition is usually clinically silent and discovered only incidentally, although some patients may experience mild articular pain with or without joint effusion. Bone strength is normal.

Identifier: ORPHA:166119
Parent terms: is a Osteopetrosis and related disorders

Associated genes (1):
- LEMD3 (LEM domain containing 3): disease-causing germline mutation(s) (loss of function), PMID:26694706
